Organism: Homo sapiens
Source: MSigDB 2026.2.Hs, GO biological process

Members (639):
CPEB1, MIR195, CACNA2D3, DNAI1, RARB, TCF7L2, FUT7, SLC39A14, WT1, G6PC1, CNOT9, TNS2, PRMT2, NCK1, SORBS1, VAMP2, UFSP2, GCGR, KAT2B, PIP4K2A, ADCY7, UBE3A, GDF15, SRD5A1, INSR,
CRY2, CFLAR, PRLR, SOCS7, ACE, MIR15B, GCG, MIR145, NUCKS1, PAGR1, SRSF5, GPLD1, PARK7, AVPR1B, ISL1, ENSG00000274276, IGF2, RXRB, GHRL, PAQR7, LHB, UCP2, GRB10, PGR, UBA5,
NSMF, BBS2, EDN1, PTGFR, VPS18, SIRT1, SP1, SSTR3, ANKRD13C, RXFP1, NCOA1, JAK1, GNAS, ASXL1, CSH1, CA2, ROCK2, OCSTAMP, UBE2L3, NR4A1, JAK3, ZBTB7A, SLC27A4, DDX17, BAIAP2,
PROKR2, OSTN, TBX2, INSIG2, LATS2, PIK3R1, SLC26A6, SLC25A33, HDAC5, DUSP1, CUL7, BCAR3, PRKD1, MT-ND3, PTPN1, ADCY4, MYO5A, MIR493, RAB31, SAFB2, FOXO4, RB1, STXBP4, DEFA3, PRKDC,
TSC2, GNAQ, RXRG, APPL1, PRKCB, NCOA3, ROCK1, PRKAR2A, SCNN1B, PCK1, LHCGR, FGF23, CCDC62, PROKR1, GNRHR2, SNX5, SHC1, ADCY1, KDM4C, CST11, HEYL, CCNA2, PRL, AKR1C4, SLC34A1,
CSNK2B, APC, KMT2D, LBH, CTBP2, NCOA2, HSPA8, AGTR1, PHIP, NODAL, SSTR5, AGRP, WBP2, MED1, PARP1, FBP1, PHB1, CGA, SFRP1, ZDHHC7, ADCY6, STAT5B, GHSR, SP7, PIP4K2B,
TNFSF4, FAM107A, IDE, PCK2, ZNF764, PPARD, FAT1, INHBB, SLC22A12, VDR, KDM5D, PTH, TP63, KLF11, CAMK2A, FLT3, DDX54, ROBO2, SSTR4, GSK3A, FSHR, NDEL1, FER, PMEPA1, FOXA1,
PTGER4, GNG2, PPP3CA, RHOQ, STAT5A, SCNN1G, USP8, MN1, CAV2, MZB1, ALAS1, RARA, UFM1, UCN2, OTOP1, UGT1A1, PRKAR2B, PIK3R2, RAMP1, SERPINB9, KDM1A, FOXH1, SLC5A5, UFL1, IL1B,
ECHDC3, PIP4K2C, MAPK3, EGLN2, ATP5F1A, MIR208A, RDX, DDRGK1, A1BG, USF1, MGARP, MIR103A1, MTCL2, TFPI, NR2E3, GRIA1, TAF1, RAB8A, CACNA1H, SHOC2, HNRNPU, MSTN, CDC6, CRHBP, UGT1A10,
SFR1, GKAP1, PRKAA1, DAB2, CDK12, CTSS, PIK3CA, AR, KDM3A, TYK2, SREBF1, SRC, DDR2, EP300, FBXW8, RAMP2, RAB10, ACTN4, PTGDR2, HSPA1A, PPP5C, DENND4C, PRKAA2, OSBPL8, SH2B2,
CNOT2, RARG, PPARG, TGFB1, PRAME, MIR1271, PCSK9, ADRA2A, TRERF1, CEACAM1, CLOCK, CSF2RA, UGT1A5, TOP1, RBFOX2, CPEB2, CYP27B1, ATP2B1, CTSD, CALR, SOCS2, TMF1, RAF1, PNPLA3, YWHAG,
TRARG1, BCAS3, DDX5, PLA2G2A, CSK, NEDD4, GOT1, MKKS, ADIPOQ, GCLC, ADCY9, FYN, KLF4, GPER1, EDNRA, IGFBP1, NOTCH1, HRAS, IGF1R, AGT, HDAC6, ASS1, HCRTR2, ATP1A1, CGB3,
FFAR3, CARM1, PDE3A, NPFFR2, TCF21, NR1H3, AIFM1, ACOD1, BRD8, ZNF366, PRKAR1A, DEFA1, SP100, CYP11B2, UGT1A8, PLCB1, HCRTR1, CRK, MAS1, AXIN2, SMARCA4, ADIPOR1, ADTRP, FECH, ACTN2,
GRB14, MAP1B, KLF3, PTK2, AVPR1A, NCOR1, KLF5, CREB1, PXN, SOS2, LMO3, PTPN11, PAX8, ABHD2, CYP26C1, NFE2L2, NR4A3, ESR2, UGT1A4, ESRRA, OR51E2, HDAC9, UCP3, SOCS1, SNW1,
CCL19, EEF2K, SESN3, PIAS2, GCLM, AGTR2, ADCY8, REST, RELA, INPP5K, MBD5, ERRFI1, AQP1, TFAP4, INSRR, C1QTNF12, MEF2C, PAK1, GLP2R, TRH, FOXC2, HDAC1, CYP11A1, PIM1, ATP1A3,
IRS2, PELP1, KLF9, MIR143, TRIM16, JAK2, GHR, KANK1, TADA3, CAV1, SELENOS, SST, UCP1, DNAAF4, HDAC2, TSHR, QRFPR, RPS6KB1, INSIG1, NPPA, FBN1, KLF1, CYP26A1, AVPR2, AKR1C2,
DAXX, GLP1R, STC1, ZMIZ1, LEP, TBC1D4, LYN, IL23R, GATA1, LEPR, CSH2, PRKCQ, FOXO1, PKN1, TBX1, AP3S1, UGCG, GNRHR, ERFE, CRHR1, PTPRE, CCR7, LPIN1, PRKCD, EPRS1,
NR3C1, AKT1, PRKACA, SLIT3, ADCY2, UBR5, NR1D2, CNOT1, OGT, SOX10, PRKCZ, UGT1A3, SCGB2A1, TRIP4, KBTBD2, RARRES2, AGTRAP, RNF14, GH1, ADCY5, CYBA, DHRS3, IGFBP2, FGB, HNF4A,
LATS1, HCN2, CRHR2, CCL21, PGRMC2, PAQR8, NR2C1, PKM, GAB1, ZFP36L2, SLIT2, CYP24A1, RHOXF1, PTPN2, PPARGC1B, RBX1, GRB2, NR3C2, DEFA1B, FOXO3, PLA2G1B, LPIN2, STRN3, CFL1, ENPP1,
BGLAP, IRS4, C1orf116, C2CD5, PDE3B, YWHAH, CTSL, MAPK1, EZH2, CSHL1, CUL3, PRKAR1B, NR1H2, HMGA2, NCOR2, IGF1, PDK4, ANXA1, SERPINF1, LANCL2, KLF2, FOXP1, NONO, SOS1, THRA,
LPIN3, UGT1A6, CTSB, SLC30A10, VPS54, INS, AKT2, SLC2A4, UGT1A9, MTOR, EFCAB6, NR1D1, SLC27A1, PID1, TRIB3, GPR22, AHSG, NR5A2, NR2E1, OXTR, FOSB, AKT3, NR4A2, GPR150, BCL2L11,
CAPN10, PRKCA, GTF2H1, STAT3, ESR1, SORL1, ZBTB7B, APPL2, PPARA, BCAR1, MIR107, SYAP1, CYP26B1, NR0B1, ARID5A, GSK3B, SRARP, HMGCS2, LEPROT, PTF1A, CASP9, ADIPOR2, NCOA4, SCX, SOST,
SSTR2, GCK, IGFBP7, RXRA, RAMP3, NKX3-1, HSPA1B, AKR1C1, IRS1, ESRRG, SIK2, PADI2, GH2, PTGDR, FOS, KANK2, SCGB2A2, PLPP1, AKR1C3, GPR173, NPFFR1, PHEX, POU4F2, TRIM24, FOXE1,
RAB13, ESRRB, BBS4, ZFP36L1, VPS11, PKLR, SCNN1A, PIK3C2A, SSTR1, AKAP8, PDPK1, PER1, RXFP2, USP26, CPS1, SLC9A1, ADCY3, RWDD1, SCNN1D, NFKB1, CBS, KLF15, SNAI2, RNF6, VWA2,
ATP1A2, XBP1, URI1, CTSH, ASIP, PIK3R3, BRCA1, PTGER2, CA3, TRIM68, POR, CRY1, PDK2, STAT6, SAFB, ITGB3, MAP3K7, INHBA, CLDN18, UGT1A7, PRKCI, NKX6-1, TSHB, NR5A1, GNB1,
BLVRB, CYP11B1, CCKAR, ZFP36, AHCYL1, NEUROD1, MDM2, CALCOCO1, BMAL1, MAPKAP1, THRB, NR1H4, GSTP1, TAT

Gene list: GOBP_CELLULAR_RESPONSE_TO_HORMONE_STIMULUS
cellular response to hormone stimulus
Exact source: GO:0032870
